Pathway: O-linked glycosylation of mucins
Species: Rattus norvegicus
Database: Reactome, Enrichment Map gene sets
Identifier: 10185769
Note: members projected from human orthologs

Genes (55):
A4gnt, Muc5b, Muc2, Gcnt1, St3gal1, B4galt6, Galnt1, Galnt17, B3gnt7, St3gal2, Galnt11, B3gnt2, C1galt1, B3gnt6, B3gnt4, St6galnac3, Galnt3, Galnt18, St6galnac4, Galnt9, Muc5ac, Chst4, St6galnac2, Galnt7, B3gnt3,
Gcnt4, Qtgal, Muc6, B4galt5, Galnt13, Muc15, Galnt14, Muc4, St3gal4, B3gnt9, St6gal1, Galnt5, Muc20, Muc1, Galnt16, Gcnt7, Galnt10, St3gal3, Galntl5, Muc19, C1galt1c1, Muc13, Galnt15, B3gnt8, Galntl6,
B3gnt5, Gcnt3, Galnt6, Galnt2, Galnt12
